# ZNF16

Organism: Homo sapiens
Source: Harmonizome dataset Pathway Commons Protein-Protein Interactions
Set type: interacting protein
Association: protein-protein associations from low-throughput or high-throughput protein-protein interaction data
Measurement: association by data aggregation

zinc finger protein 16. The protein encoded by this gene contains multiple tandem zinc finger motifs. The encoded protein is involved in the differentiation of erythroid and megakaryocytic cells. This gene is located in a cluster of related genes on chromosome 8 encoding zinc finger proteins. Alternative splicing results in multiple transcript variants. [provided by RefSeq, Sep 2012] (NCBI Entrez Gene Database, 7564)

Genes (57):
HSPA8, KPNA4, ADNP, PFN1, ENO1, COL1A2, STING1, EEF1A1, PRKDC, CHD5, EPB42, POGZ, ZNF552, FABP4, ZNF460, H4C6, UBA52, SVIL, CHD4, PRKACA, ACTA1, ZNF280D, S100A8, COL1A1, CHAMP1,
ZXDC, H3-4, CIAO2B, CEACAM8, ZNF8, TRIM28, SMG6, CBX5, LRIF1, CHD3, XRCC6, ZNF7, POTEE, ATE1, DYNC1H1, FHL1, ZNF283, DNAJB1, DEFA1, MT2A, SMARCA4, ZNF670, GORAB, ATP5ME, NSL1,
ACSL6, CBX3, CBX1, GMPS, H2AC7, INCA1, RPL12

Link: http://www.ncbi.nlm.nih.gov/gene/7564
